Organism: Homo sapiens
Source: Harmonizome dataset GO Biological Process Annotations 2015
Set type: biological process

Genes (241):
ABCB11, ACACA, ACACB, ACADM, ACOT7, ACOT8, ACOX2, ACSF3, ACSL3, ACSM1, ACSM3, ACSS1, ACSS2, ADI1, AGMO, AGXT, AGXT2, AHCY, AKR1A1, AKR1C4, AKR1D1, ALDH18A1, ALDH1A2, ALDH1A3, ALDH4A1,
ALDH8A1, ALDH9A1, ALOX12, ALOX12B, ALOX15, ALOX15B, ALOX5, ALOX5AP, ALOXE3, AMACR, AOPEP, APIP, ASL, ASNS, ASNSD1, ASS1, ATIC, BAAT, BBOX1, BCAN, BCAT1, BCAT2, BGN, BHMT, BHMT2,
BRCA1, CAD, CARNS1, CBR4, CD74, CDO1, CH25H, CHST12, CHST14, CPS1, CSPG4, CSPG5, CTH, CYP1A1, CYP27A1, CYP39A1, CYP46A1, CYP7A1, CYP7B1, CYP8B1, DCN, DECR2, DEGS1, DHFR, DHFR2,
DHRS9, DPYD, DSE, DSEL, EDN1, EDN2, EIF2B1, EIF2B2, EIF2B4, ELOVL1, ELOVL2, ELOVL3, ELOVL4, ELOVL5, ELOVL6, ELOVL7, ENOPH1, FA2H, FADS1, FADS2, FADS3, FADS6, FASN, FAXDC2, FCER1A,
FPGS, GAD1, GAMT, GART, GATM, GCH1, GGT1, GGT5, GGT6, GGT7, GGTLC1, GGTLC2, GLS, GLS2, GLUD1, GLUD2, GLUL, GOT1, GOT2, GPT, GPT2, HAAO, HACD1, HACD2, HACD3,
HACD4, HOGA1, HSD17B12, HSD17B4, HSD17B8, HSD3B7, HTT, IDO1, KMO, KYAT1, KYNU, LDHC, LGSN, LIAS, LIPC, LIPT2, LPL, LTA4H, LTC4S, MCAT, MECR, MGLL, MGST2, MIF, MLYCD,
MRI1, MSMO1, MTAP, MTHFD1, MTHFD1L, MTHFD2, MTHFD2L, MTHFR, MTR, MTRR, MYO5A, NAGS, NANP, NCAN, NDUFAB1, NOXRED1, OAT, OLAH, OTC, OXSM, PADI1, PADI2, PADI3, PADI4, PADI6,
PAH, PARK7, PECR, PER2, PEX2, PHGDH, PKLR, PLA2G1B, PLA2G4A, PLA2G4F, PLA2G5, PLOD1, PLP1, PNPLA8, PRG3, PRKAA1, PRKAA2, PRKAB1, PRKAB2, PRKAG1, PRKAG2, PRKAG3, PRXL2B, PSAT1, PSPH,
PTGDS, PTGES, PTGES2, PTGES3, PTGIS, PTGS1, PTGS2, PYCR1, PYCR2, PYCR3, QKI, RDH10, RGN, RNPEP, RNPEPL1, SC5D, SCD, SCD5, SCP2, SDS, SEPHS2, SHMT1, SHMT2, SLC1A3, SLC27A2,
SLC27A5, SLC35D1, SRR, STAR, SYK, TECR, THNSL1, THNSL2, TMLHE, UGDH, UGP2, UPB1, UROS, UST, VCAN, XBP1

Set: carboxylic acid biosynthetic process
The chemical reactions and pathways resulting in the formation of carboxylic acids, any organic acid containing one or more carboxyl (-COOH) groups. (Gene Ontology, GO_0046394)
Link: http://amigo.geneontology.org/amigo/term/GO:0046394
